# protein localization to cell leading edge

Organism: Drosophila melanogaster
Source: Gene Ontology annotations
Aspect: biological process
Evidence codes: IMP mutant phenotype

A process in which a protein is transported to, or maintained in, a location within a cell leading edge.

Genes annotated directly (1):
- kug (kugelei): involved in, IMP PMID:28292425

Identifier: GO:1902463
Synonyms: protein localisation in cell leading edge; protein localisation to cell leading edge; protein localization in cell leading edge
Parent terms: is a intracellular protein localization
